# electron transfer activity

Organism: Saccharomyces cerevisiae S288C
Source: Gene Ontology annotations
Aspect: molecular function
Evidence codes: IBA biological aspect of ancestor; IDA direct assay; IEA electronic annotation; IGI genetic interaction; IMP mutant phenotype; ISA sequence alignment; NAS non-traceable author statement

A molecular function representing the directed movement of electrons from one molecular entity to another, typically mediated by electron carriers or acceptors, resulting in the transfer of energy and/or the reduction-oxidation (redox) transformation of chemical species. This activity is fundamental to various biological processes, including cellular respiration and photosynthesis, as well as numerous enzymatic reactions involved in metabolic pathways.

Genes annotated directly (9):
- AIM45 (Aim45p): enables, IEA; IBA
- CIR1 (Cir1p): enables, IEA; IBA
- CYB5 (Cyb5p): enables, IDA PMID:10622712
- CYC1 (cytochrome c isoform 1): enables, IDA PMID:18975895; IDA PMID:7851399; IEA; IBA
- CYC7 (cytochrome c isoform 2): enables, IDA PMID:7814361; IEA; IBA
- DRE2 (electron carrier DRE2): enables, IMP PMID:20802492; IEA
- NCP1 (NADPH--hemoprotein reductase): enables, IDA PMID:11485306
- OLE1 (stearoyl-CoA 9-desaturase): enables, IGI with CYB5 PMID:8530368; ISA PMID:8530368
- YAH1 (adrenodoxin): enables, NAS PMID:10375636; IBA

Genes annotated directly: enables, IEA (8):
COB SHH3 SDH2 BI2 BI3 SDH3 CYT1 COX3

Complexes and other annotated entities (2):
- TAH18-DRE2 complex: enables, IDA PMID:20802492
- Mitochondrial respiratory chain complex III: enables, IDA PMID:10764779

Further genes annotated to more specific terms (25):
AI2, AI3, AI4, AI5_ALPHA, AIF1, CIR2, COR1, COX1, COX12, COX13, COX2, COX4, COX5A, COX5B, COX6, COX7, COX8, COX9, QCR10, QCR2, QCR6, QCR7, QCR8, QCR9, RIP1

Identifier: GO:0009055
Parent terms: is a molecular_function
Child terms with annotated genes: cytochrome-c oxidase activity (16); electron-transferring-flavoprotein dehydrogenase activity (2); quinol-cytochrome-c reductase activity (10)
